# polysaccharide biosynthetic process

Organism: Dictyostelium discoideum
Source: Gene Ontology annotations
Aspect: biological process
Evidence codes: ISS sequence or structural similarity

The chemical reactions and pathways resulting in the formation of a polysaccharide, a polymer of many (typically more than 10) monosaccharide residues linked glycosidically.

Genes annotated directly (3):
- gpt3 (Stealth family protein): acts upstream of or within, ISS PMID:16299590
- gpt4 (Stealth family protein): acts upstream of or within, ISS PMID:16299590
- gpt7 (Stealth family protein): acts upstream of or within, ISS PMID:16299590

Further genes annotated to more specific terms (5):
glcS dcsA iplA glgB ugpB

Identifier: GO:0000271
Synonyms: glycan biosynthesis; glycan biosynthetic process; polysaccharide anabolism; polysaccharide biosynthesis; polysaccharide formation; polysaccharide synthesis
Parent terms: is a polysaccharide metabolic process; is a macromolecule biosynthetic process; is a carbohydrate biosynthetic process
Child terms with annotated genes: glucan biosynthetic process (5)
